Relations of Homo sapiens MYT1L in curated interaction databases, through Pathway Commons

MYT1L interacts with AURKA (BioGRID) [PMID 28218735]; CDC5L (IntAct/BioGRID) [PMID 17043677, 31413325]; CLU (IntAct) [PMID 31413325]; DISC1 (IntAct/BioGRID) [PMID 17043677, 31413325]; DYRK1A (IntAct) [PMID 35914814]; NR4A1 (IntAct) [PMID 20195357]; PCBD1 (IntAct) [PMID 20195357]; PCNT (IntAct) [PMID 35914814]; SNRPA (IntAct/BioGRID) [PMID 30021884]; TGFBR1 (BioGRID) [PMID 29490279]; TNIK (IntAct) [PMID 17043677, 31413325].